# Regulation of nuclear beta catenin signaling and target gene transcription

Organism: Rattus norvegicus
Source: NCI-Nature Pathway Interaction Database, Enrichment Map gene sets
Note: members projected from human orthologs

Genes (73):
Ywhaz, Lef1, Camk4, Ccnd2, Adcy7, Sp5, Trrap, Tle4, Mitf, Apc, Chd8, Cul1, Zcchc12, Ar, Ccn1, Tnik, Krt1, Fgf4, Tle5, Skp1, Axin2, Dkk4, Vcan, Pitx2, Tle1,
Neurog1, Hdac2, Cby1, Igf2bp1, Kcnip4, Myc, Ncoa2, Mmp9, Ccnd1, Jun, Ywhag, Ywhah, Ctbp1, Tcf7l1, Tbxt, Cdx4, Cdh1, Myog, Tle2, Ctnnbip1, Ruvbl2, Tert, Ctnnb1, Id2, Mmp2,
Cacna1g, Mdfic, Med12, Cdx1, Tcf7, Tcf4, Hdac1, Btrc, Incenp, Cdkn2a, Xpo1, Smarca4, Ywhae, mt-Co2, Myf5, Tbl1xr1, Dvl3, Hbp1, Tcf7l2, Tbl1x, Ywhab, Dkk1, Sfn
